Organism: Homo sapiens
Source: miEAA, NPInter mature

microRNAs (1):
- hsa-miR-130a-3p

microRNA set: hsa circ 0006323
